LINC00845
Homo sapiens, Enrichr library lncHUB lncRNA Co-Expression

Set type: genes whose expression correlates most with the named gene across public RNA-seq samples
Resource: https://amp.pharm.mssm.edu/lnchub/

Genes (100):
ACSM2B, RNF212B, RHOBTB1, NOX4, GIPC2, KHK, ALDH6A1, ARHGAP24, SLC34A1, CMBL, GLYAT, SLC7A9, PDZK1IP1, SLC3A1, NAT8, CLCN5, SLC22A2, SLC2A9, FMO1, SLC7A7, TMEM174, BDH2, KL, MIOX, SHMT1,
CLTRN, TMEM207, SLC47A1, SLC5A12, AK4, SLC22A11, SLC12A3, SMIM24, ECHS1, BBOF1, CRYZ, SLC16A12, NPHS2, SLC13A1, SLC36A2, ACY1, BHMT, CTXN3, ABHD14A-ACY1, PEPD, SUCLG1, SLC17A1, EHHADH, PDZK1, HOGA1,
SLC13A3, ACSM2A, NQO2, SLC23A1, HIBADH, SLC22A6, SLC16A9, HIBCH, UGT1A9, RBP5, GLYATL1, BKGD, TINAG, CRYL1, FMO4, SLC6A19, XPNPEP2, PTH1R, UGT2B7, SLC7A13, AGXT2, ALDH4A1, SLC16A4, ACMSD, AOX1,
HAO2, SLC22A12, ACADM, AXDND1, CUBN, FAM151A, DHDH, PBLD, PRODH2, BBOX1, PCK1, RAB29, CYP4A11, DMGDH, CHDH, BHMT2, ACOT11, BPHL, GATM, SLC34A3, AGMAT, SLC22A13, MSRA, SLC22A8, FAHD1
